GO term: hydrolase activity, acting on carbon-nitrogen (but not peptide) bonds, in linear amidines
Species: Arabidopsis thaliana
Database: Gene Ontology annotations
Description: Catalysis of the hydrolysis of any non-peptide carbon-nitrogen bond in a linear amidine, a compound of the form R-C(=NH)-NH2.
Identifier: GO:0016813
Parent terms: is a hydrolase activity, acting on carbon-nitrogen (but not peptide) bonds
Child terms with annotated genes: arginase activity (2); protein-arginine deiminase activity (1); agmatinase activity (2); agmatine deiminase activity (1); allantoate deiminase activity (1); ureidoglycine aminohydrolase activity (1)
Aspect: molecular function
Evidence codes: IEA electronic annotation

Genes annotated directly (3):
- ARGAH1 (arginase): enables, IEA
- AAH (allantoate amidohydrolase): enables, IEA
- UAH (ureidoglycolate amidohydrolase): enables, IEA

Further genes annotated to more specific terms (3):
- ARGAH2 (Arginase/deacetylase superfamily protein)
- EMB1873 (porphyromonas-type peptidyl-arginine deiminase family protein)
- UGLYAH (ureidoglycine aminohydrolase)
